Kinase: MKNK2 (MAPK interacting serine/threonine kinase 2)
Species: Homo sapiens
Database: KEA3, PhosphoSitePlus 2021 library
Content: substrates from PhosphoSitePlus

Substrates (4):
SFPQ, SPRY2, EIF4E, PLEC
